Organism: Homo sapiens
Source: Gene Ontology annotations
Aspect: molecular function
Evidence codes: IDA direct assay; IEA electronic annotation

Genes annotated directly (4):
- CBX1 (chromobox 1): enables, IDA PMID:16127177; IEA
- CBX3 (chromobox 3): enables, IDA PMID:16127177; IEA
- L3MBTL1 (L3MBTL histone methyl-lysine binding protein 1): enables, IDA PMID:17540172
- CBX5 (chromobox 5): enables, IDA PMID:16127177; IEA

GO term: histone H1K26me2 reader activity
A histone reader that recognizes a histone H1 dimethylated at lysine 26.
Identifier: GO:0160268
Parent terms: is a histone H1 reader activity
